Organism: Homo sapiens
Source: miEAA, miRPathDB Reactome mature

microRNAs (17):
hsa-miR-200b-3p, hsa-miR-221-3p, hsa-miR-1251-5p, hsa-miR-9-5p, hsa-miR-499a-5p, hsa-miR-6795-5p, hsa-miR-485-3p, hsa-miR-182-5p, hsa-miR-200c-3p, hsa-miR-517-5p, hsa-miR-429, hsa-miR-140-5p, hsa-miR-21-5p, hsa-miR-96-5p, hsa-miR-222-3p, hsa-miR-6887-5p, hsa-miR-223-3p

microRNA set: FOXO-mediated transcription of cell death genes
